Organism: Rattus norvegicus
Source: Rat Genome Database Pathway Ontology annotations
Evidence codes: ISO sequence orthology

Genes annotated directly: ISO from SMPDB (30):
- Atp1a1 (ATPase Na+/K+ transporting subunit alpha 1)
- Cacna1a (calcium voltage-gated channel subunit alpha1 A)
- Atp1b1 (ATPase Na+/K+ transporting subunit beta 1)
- Grin1 (glutamate ionotropic receptor NMDA type subunit 1)
- Pomc (proopiomelanocortin)
- Adra1a (adrenoceptor alpha 1A)
- Atp1a4 (ATPase Na+/K+ transporting subunit alpha 4)
- Slc6a4 (solute carrier family 6 member 4)
- Kcnip2 (potassium voltage-gated channel interacting protein 2)
- Pcsk2 (proprotein convertase subtilisin/kexin type 2)
- Cacna2d2 (calcium voltage-gated channel auxiliary subunit alpha2delta 2)
- Fxyd2 (FXYD domain-containing ion transport regulator 2)
- Htr1a (5-hydroxytryptamine receptor 1A)
- Grin2a (glutamate ionotropic receptor NMDA type subunit 2A)
- Scn1b (sodium voltage-gated channel beta subunit 1)
- Atp1a2 (ATPase Na+/K+ transporting subunit alpha 2)
- Atp1b4 (ATPase Na+/K+ transporting family member beta 4)
- Atp1b3 (ATPase Na+/K+ transporting subunit beta 3)
- Oprm1 (opioid receptor, mu 1)
- Scn10a (sodium voltage-gated channel alpha subunit 10)
- Slc6a3 (solute carrier family 6 member 3)
- Slc6a2 (solute carrier family 6 member 2)
- Chrna4 (cholinergic receptor nicotinic alpha 4 subunit)
- Chrnb2 (cholinergic receptor nicotinic beta 2 subunit)
- Atp1a3 (ATPase Na+/K+ transporting subunit alpha 3)
- Grin3a (glutamate ionotropic receptor NMDA type subunit 3A)
- Kcnd2 (potassium voltage-gated channel subfamily D member 2)
- Drd1 (dopamine receptor D1)
- Atp1b2 (ATPase Na+/K+ transporting subunit beta 2)
- Cacnb1 (calcium voltage-gated channel auxiliary subunit beta 1)

Pathway: mepivacaine pharmacodynamics pathway
The pathway of mepivacaine-target interaction and of the biochemical or physiological responses to drug. It acts mainly as a blocker of voltage-gated sodium channels. Genetic variations can cause differences in the response of the organism to the drug.
Identifier: PW:0001947
Parent terms: is a mepivacaine drug pathway
